Organism: Xenopus laevis
Source: Gene Ontology annotations
Aspect: biological process
Evidence codes: IEA electronic annotation

Genes annotated directly (3):
- sez6l.S (seizure related 6 homolog-like S homeolog): acts upstream of or within, IEA
- sez6l2.L (seizure related 6 homolog like 2 L homeolog): acts upstream of or within, IEA
- sez6l2.S (seizure related 6 homolog like 2 S homeolog): acts upstream of or within, IEA

Further genes annotated to more specific terms (2):
agtpbp1.L lhx1.L

GO term: cerebellar Purkinje cell layer development
The process whose specific outcome is the progression of the cerebellar Purkinje cell layer over time, from its formation to the mature structure. The Purkinje cell layer lies just underneath the molecular layer of the cerebellar cortex. It contains the neuronal cell bodies of the Purkinje cells that are arranged side by side in a single layer. Candelabrum interneurons are vertically oriented between the Purkinje cells. Purkinje neurons are inhibitory and provide the output of the cerebellar cortex through axons that project into the white matter. Extensive dendritic trees from the Purkinje cells extend upward in a single plane into the molecular layer where they synapse with parallel fibers of granule cells.
Identifier: GO:0021680
Parent terms: is a animal gross anatomical part developmental process; part of cerebellar cortex development
Child terms with annotated genes: cerebellar Purkinje cell layer morphogenesis (2)
